GO term: tubular endosome
Species: Bos taurus
Database: Gene Ontology annotations
Description: A network of fine tubules in the vicinity of the Golgi complex and around the centriole.
Identifier: GO:0097422
Parent terms: is a cellular anatomical structure; part of endosome
Aspect: cellular component
Evidence codes: IBA biological aspect of ancestor; IEA electronic annotation; ISS sequence or structural similarity

Genes annotated directly (3):
- VPS26A (VPS26, retromer complex component A): located in, ISS
- VPS35 (VPS35 retromer complex component): located in, ISS; IEA
- ANKRD27 (ankyrin repeat domain 27): is active in, IBA | located in, IEA
